HIST1H1T human tf ARCHS4 coexpression
Homo sapiens, Enrichr library ARCHS4 TFs Coexp

Set type: genes whose expression correlates most with the named gene across public RNA-seq samples
Resource: http://amp.pharm.mssm.edu/archs4

Genes (299):
GNG11, TCP11, RP11-299H22.3, DDX11L9, AKAP3, METTL21EP, PTCRA, SPATA8, ROPN1, NCBP2L, C10orf62, GP6, H4C5, PRSS50, AQP10, RP11-142C4.5, MORC1, THEM5, PAPOLB, ZMYND10, KIF24, BRDT, GPR55, PLA2G12A, SLX4,
IRGM, MINDY1, TRIM40, RP11-544M22.13, PRSS54, LIMS1, LY6G6E, NAT8B, P2RY12, SPATA31G1, PHF7, PTPN18, FAM187B, SPEM1, ZNF185, H2BC1, CETP, MAX, AC004381.6, RGS6, TLR5, DDX11L2, DDX4, DNAH17, LYPD4,
SPATA22, ZFP91, TREML1, PGRMC1, PIAS4, CUL3, RPL23AP7, TEX44, DAMA-236L13.19, RUFY1, GLYATL1P1, YBX2, NT5M, ACR, RP3-370M22.8, ROPN1L, GRAP2, TMEM40, PTGS1, NCOA4, MPIG6B, AKAP19, INSL3, GSG1, DDX11L10,
MARCHF2, RSPH6A, XK, TPTE, CATSPERT, LY6G6F, ZMYND12, CMTM2, TRIP12, DMRTC2, MEPCE, MAP3K7CL, LOC100421166, RP11-578F21.9, ACTRT2, DMRTB1, TP53TG3B, NUP210L, SLFN14, PIWIL1, TEX2, TUBA3D, ALMS1, ZNF438, OR7E36P,
CATSPER1, GASK1A, MTRNR2L2, SOX30, BMP6, WDR62, TSACC, RBAK-RBAKDN, ENKUR, WHAMMP2, HSF5, SSMEM1, SMOX, RNF113B, TMEM91, CCDC110, MROH2B, GCOM1, TPD52L3, PPP3R2, TUBA3C, RGS10, RANBP9, CRAT, SMPD4P1,
KIF2B, STAG3, SIGLECL1, MIR1199, TSPAN16, RP11-142C4.4, ZNF541, AP000593.6, TUBA8, MMD, KIF28P, TUBB1, KANSL3, SH3BGRL, TEX38, POTEC, TUBA3E, RAB11FIP5, E2F6P4, TDRD5, CMTM5, TP53TG3D, RNF212B, FRMD3, OR2B6,
CTD-2008P7.6, CMTM1, CDIPTOSP, TP53TG3F, CETN1, SMURF1, MLH3, MTOR, F13A1, PF4, BEND2, TEX55, FAXDC2, ANHX, CCDC169-SOHLH2, H2BC12L, GGTA1P, PRND, ODF2, LIMS3, GP9, TMIGD3, PIP4P2, TRBV7-5, SCGB1C1,
FKBP6, AGPAT1, H2AC6, TMEM140, AGBL5, C18orf63, KIAA1210, RIMBP3, FO538757.2, CLK2P1, CATSPERZ, LOXHD1, SMC1B, PTP4A2P2, CTD-3214H19.16, ANKRD26P1, OST4, MTCO3P22, IFT122, RSU1, CXCR2P1, ESAM, SLC6A16, PLAAT5, TSPYL6,
AKAP4, RP11-1180F24.1, TM6SF1, GP1BA, XXBAC-BPG32J3.20, NUP214, ADAD1, PPBPP2, UPK3A, PF4V1, POM121L9P, UBQLN3, H3C10, CNOT1, PXT1, SPDYC, SEPTIN12, TMPRSS9, ZCCHC14, SNAP23, ALOX12, PPBP, VN1R110P, TKTL1, RGS1,
SCGB1C2, SELP, CCDC62, DDX11L16, CCDC42, GGN, PRUNE1, SLC30A3, RGS18, CABYR, TCP10L, ARHGAP6, DKKL1, SPATA31F1, LSMEM1, GPR34, AHCTF1, LGALS12, LRWD1, RBMXL2, PRM2, CCDC136, ACRBP, MFAP3L, TTC21A,
WDR87, TOB1, BOD1L2, AC008132.13, CFAP161, MAEL, SMIM5, CABP5, PLAAT1, ELOVL7, SAP130, MARCHF10, TEX14, GSTA6P, MYCBPAP, CAVIN2, PRKAR2B, ODF1, GAGE12B, GFI1B, CHCT1, RRM2P3, SAXO1, KLHL10, ACTL7A,
SH3BGRL2, DRC7, NT5C3A, TBL2, NEK4, LDHAL6B, PRM1, ANKRD7, TDRD10, UGT2B28, DNAJC5G, KIF2A, DDX11L1, FAM186B, IZUMO4, SPATA16, DAPP1, HDGFL1, SYCE1, PYDC1, CLPB, ROPN1B, CLEC1B, SHCBP1L
